# nucleoside triphosphate catabolic process

Organism: Mus musculus
Source: Gene Ontology annotations
Aspect: biological process
Evidence codes: IBA biological aspect of ancestor; IDA direct assay; IEA electronic annotation; ISO sequence orthology; ISS sequence or structural similarity

The chemical reactions and pathways resulting in the breakdown of a nucleoside triphosphate, a compound consisting of a nucleobase linked to a deoxyribose or ribose sugar esterified with triphosphate on the sugar.

Genes annotated directly (6):
- Dctpp1 (dCTP pyrophosphatase 1): involved in, IDA PMID:19220460; IEA; ISO
- Enpp1 (ectonucleotide pyrophosphatase/phosphodiesterase 1): involved in, IBA; ISO
- Enpp3 (ectonucleotide pyrophosphatase/phosphodiesterase 3): involved in, IBA; IEA; ISO
- Entpd3 (ectonucleoside triphosphate diphosphohydrolase 3): acts upstream of or within, IDA PMID:15130768
- Itpa (inosine triphosphatase (nucleoside triphosphate pyrophosphatase)): involved in, IEA
- Smpdl3a (sphingomyelin phosphodiesterase, acid-like 3A): involved in, ISS; IEA; ISO

Further genes annotated to more specific terms (1):
Entpd7

Identifier: GO:0009143
Synonyms: nucleoside triphosphate breakdown; nucleoside triphosphate catabolism; nucleoside triphosphate degradation
Parent terms: is a catabolic process; is a nucleoside triphosphate metabolic process
Child terms with annotated genes: ITP catabolic process (1); CTP catabolic process (1); UTP catabolic process (1)
